tpd52l2
Homo sapiens, Harmonizome dataset GeneRIF Biological Term Annotations

tumor protein D52-like 2. This gene encodes a member of the tumor protein D52-like family. These proteins are characterized by an N-terminal coiled-coil motif that is used to form homo- and heteromeric complexes with other tumor protein D52-like proteins. Expression of this gene may be a marker for breast cancer and acute lymphoblastic leukemia. Alternatively spliced transcript variants encoding multiple isoforms have been observed for this gene, and a pseudogene of this gene is located on the long arm of chromosome 12. [provided by RefSeq, Aug 2011] (NCBI Entrez Gene Database, 7165)

Set type: biological term
Association: gene-biological term associations from literature-supported statements describing functions of genes
Measurement: association by literature curation

Genes (2):
- ABCF3 (ATP binding cassette subfamily F member 3)
- TPD52L2 (TPD52 like 2)
